MDA-MB-175-VII
Homo sapiens, Harmonizome dataset COSMIC Cell Line Gene Mutation Profiles

Set type: cell line
Association: gene-cell line associations by mutation of gene in cell line
Measurement: gene mutation by data aggregation

Genes (508):
AANAT, ABCA7, ABCC12, ABCC2, ABCC4, ABCF3, ACAD10, ACBD3, ACBD7, ACOT11, ACP6, ADAMTS3, ADAMTSL2, ADCY2, ADCY5, ADGRE3, ADGRF5, ADGRG7, ADGRL4, AFAP1L2, AGAP6, AHNAK2, AKAP9, AKR1C4, ANK2,
ANK3, ANKRD1, ANKRD13A, ANKRD36C, APBA2, ARHGAP21, ARHGAP45, ARHGEF11, ARHGEF18, ARHGEF38, ARHGEF4, ARID1A, ARMC2, ASGR1, ASIC5, ATF4, ATF7, ATG2B, ATP6V1H, AVPR1B, AWAT1, BAG3, BCKDHA, BCL6B, BLZF1,
BMP3, BNC2, BSN, BTN3A3, CACNA1E, CALD1, CALHM1, CALU, CAPN6, CARMIL1, CARMIL2, CASKIN1, CASP8AP2, CCDC148, CCDC157, CCDC39, CCDC66, CCL4L1, CCZ1, CD276, CD93, CDH17, CELSR3, CENPC, CEP89,
CERS3, CFHR2, CHD4, CHIT1, CHP2, CHRNB2, CHURC1, CLASP2, CLCN1, CLCN2, CLEC18B, CNTNAP3B, CNTNAP5, COL11A2, COL4A4, CORO7, CPB1, CR2, CRB1, CRB2, CRIPAK, CUBN, CXCL17, CYFIP1, CYP2B6,
CYP4F3, DAPK1, DCTN1, DDX12P, DDX21, DDX52, DENND4A, DGCR6L, DHCR24, DHRS9, DMBT1, DNAH11, DNAH3, DNAH5, DNAJC5B, DNMBP, DOCK1, DOCK7, DPY19L2, DRP2, DSP, DST, DTNBP1, DUOXA1, DUS1L,
E4F1, EARS2, EBPL, ECHDC1, EFCAB5, EFTUD2, EGR1, EIF2AK1, ELFN1, ENKUR, EP400, EPB41, EPHB6, EPN1, EPPK1, EPRS1, ESF1, EVX2, EXO1, F13B, FAM110C, FAM114A1, FAM168A, FANCA, FANCF,
FBN2, FGD4, FHL1, FLG, FMN1, FMN2, FNDC3B, FOLR3, FOXK2, FREM1, FRY, FRYL, FZD3, GABRA6, GAS2L2, GBP4, GGT1, GJA1, GJB4, GLDC, GLIPR1L2, GNA14, GPR132, GPR32, GTF2IRD1,
GTF2IRD2B, GTF3C1, GTPBP4, H1-3, H3C6, H4C2, HAND1, HARS2, HEMK2, HINT1, HIPK1, HK1, HKDC1, HLA-DRB5, HOMEZ, HOXC6, HRC, HYDIN, ICE2, IFNA14, IFNL2, IFNL3, IFT122, IFT172, IFT38,
IGSF3, IL31, INPP5F, IQGAP2, IQSEC1, ITIH1, ITIH4, ITIH5, KATNIP, KCNIP4, KDM3B, KDM5B, KIAA1671, KIF17, KIF1A, KIF21B, KIF4A, KIR2DL4, KIR3DL3, KLHDC4, KLHDC8A, KLK4, KMT2C, KRT2, KRT39,
KRTAP10-7, KRTAP4-7, KRTAP4-9, KRTAP5-11, LAD1, LAPTM4B, LCE2A, LCE3D, LDHD, LEMD3, LHX2, LILRA6, LIX1, LMNB2, LMTK2, LOXL2, LRATD2, LRIG1, LRP4, LRRC32, LRRC3C, LTBP2, LTBP4, LYZL2, MAGI2,
MAN1A1, MAOA, MAP4, MARK1, MARK3, MATCAP2, MATK, MBOAT7, MDN1, MED1, MED12, MED13L, MED25, MEN1, MGAT3, MIXL1, MMP11, MORC2, MROH2A, MTHFSD, MTMR3, MTO1, MUC12, MUC16, MUC4,
MYBL2, MYBPC1, MYO10, MYO9A, MYOF, MYT1L, NBEA, NCOA4, NCOR2, NCR3LG1, NDUFV1, NEK2, NF1, NFAT5, NID2, NKTR, NOC4L, NPAS3, NSFL1C, NUBPL, NUMA1, NUP210L, NUP35, NUTM2F, OBSCN,
OLIG2, OPN5, OPRK1, OR2AE1, OR2T27, OR4F6, OR4M2, OR52K2, OR5B12, OR5P3, OR7G1, OR8S1, ORC3, PABPC1L, PARP11, PARPBP, PAX8, PCDHA9, PCDHB1, PCDHB8, PDE4DIP, PDE6C, PDE8A, PDGFB, PDGFRB,
PDS5A, PDZRN3, PEAR1, PGM5, PHKG1, PHYHIP, PIF1, PIK3C2B, PLA2G4E, PLD5, PLEKHG3, PLIN4, PLSCR3, PLXNA4, PNLIPRP3, POLR1E, POM121, POTEI, POU4F1, PPIL2, PPP1R9A, PRAME, PRAMEF2, PRB2, PRDM2,
PREX1, PRRC1, PSG8, PSG9, PSMA1, PSMB1, PTCHD4, PTGIS, PTH1R, RABGAP1L, RARRES1, RASGRF2, RB1CC1, RBM19, RBM23, RBM41, RBSN, RDH13, REEP5, REG1B, REPIN1, RFTN1, RGS10, RGS14, RGS8,
RNF41, RPL28, RPL36, RPRD2, RPS4XP21, RPS9, RPUSD3, RSPH3, RYR3, SALL1, SAMD12, SAMM50, SCAMP5, SCG2, SCML1, SDCCAG8, SEC23IP, SEMA3D, SEMA4F, SETD2, SIN3A, SIPA1L2, SIRT6, SLC23A2, SLC26A9,
SLC2A4, SLC35A4, SLC4A3, SLC7A3, SNPH, SNRK, SNRPB2, SNRPC, SNRPD2, SP110, SPACA3, SPATA31D1, SPATA31D4, SPTA1, SRCAP, SSC5D, ST6GALNAC2, STAM2, STK17A, STRIP2, SUN2, SV2B, SYK, SYNE1, SYNE2,
SYNPR, SYT16, TAB3, TAOK3, TAPBP, TARDBP, TAS2R41, TBC1D2, TBCD, TCEAL2, TCF12, TCHH, TCTN1, TEX2, TGM5, THAP4, THSD4, TMCO6, TMEM120B, TMEM150B, TMEM54, TNFSF12-TNFSF13, TNFSF13, TNIP3, TNNT2,
TOX3, TRAK1, TRIM31, TRIM66, TRIO, TRPM6, TTLL5, TTLL6, TTPAL, TUBB2B, TUBGCP6, TULP4, UBE2SP2, UBE4A, UBQLN1, UFL1, UGT2B10, UHRF2, UMODL1, UNC5D, USP17L2, USP28, USP46, USP6, UTP20,
VCF2, VPS13A, VPS13B, VTN, WDR18, WDR81, WWC3, XAB2, ZC3H12C, ZC3H13, ZC3H3, ZC3H8, ZCWPW1, ZFYVE26, ZNF16, ZNF207, ZNF211, ZNF215, ZNF302, ZNF354A, ZNF415, ZNF445, ZNF48, ZNF708, ZNF786,
ZNF792, ZNF816, ZNF836, ZNF845, ZNF862, ZNF891, ZP3, ZRSR2P1
